# Albuminuria

Organism: Mus musculus
Source: Rat Genome Database disease ontology annotations
Evidence codes: EXP inferred from experiment; IDA direct assay; IGI genetic interaction; IMP mutant phenotype; ISO sequence orthology

The presence of albumin in the urine, an indicator of KIDNEY DISEASES.

Genes annotated directly (75):
- Ptgs2 (prostaglandin-endoperoxide synthase 2): ISO from CTD PMID:17890881
- Lrp2 (low density lipoprotein receptor-related protein 2): ISO PMID:12121845
- Col4a5 (collagen, type IV, alpha 5): ISO from ClinVar PMID:11223851
- Ggt1 (gamma-glutamyltransferase 1): ISO PMID:15890893
- Nck1 (non-catalytic region of tyrosine kinase adaptor protein 1): ISO from CTD PMID:19443634
- Trpc5 (transient receptor potential cation channel, subfamily C, member 5): IMP PMID:24231357
- Trpc3 (transient receptor potential cation channel, subfamily C, member 3): ISO PMID:19887786
- Trpc6 (transient receptor potential cation channel, subfamily C, member 6): IGI PMID:21839714; ISO PMID:19887786; ISO from CTD PMID:39226116
- Rab38 (RAB38, member RAS oncogene family): ISO PMID:15758045; ISO PMID:23291471
- Crp (C-reactive protein, pentraxin-related): ISO PMID:20016210 | severity, ISO PMID:20710104
- Gpc5 (glypican 5): ISO from CTD PMID:21441931
- Cubn (cubilin): ISO from ClinVar
- Akr1b1 (aldo-keto reductase family 1 member B): ISO PMID:12166624
- Pon1 (paraoxonase 1): ISO PMID:16949520
- Cyp11b2 (cytochrome P450, family 11, subfamily b, polypeptide 2): ISO PMID:15939810
- Mir130a (microRNA 130a): ISO from CTD PMID:24223694
- Edn1 (endothelin 1): ISO PMID:20666571
- Mthfr (methylenetetrahydrofolate reductase): susceptibility, ISO PMID:22554825
- Nr4a1 (nuclear receptor subfamily 4, group A, member 1): ISO PMID:24722447
- Ins2 (insulin II): EXP from CTD PMID:29420703; ISO from CTD PMID:9861226
- Epo (erythropoietin): ISO PMID:16921186
- Sod2 (superoxide dismutase 2, mitochondrial): ISO from CTD PMID:17942768
- Gnaq (guanine nucleotide binding protein, alpha q polypeptide): ISO from CTD PMID:16267159
- Umod (uromodulin): ISO from ClinVar PMID:25741868
- Fbn1 (fibrillin 1): IMP PMID:16380460
- Vcam1 (vascular cell adhesion molecule 1): ISO PMID:18299691
- Pth (parathyroid hormone): ISO PMID:23066118
- Ren2 (renin 2 tandem duplication of Ren1): EXP from CTD PMID:12586211
- Alox12 (arachidonate 12-lipoxygenase): ISO PMID:18640486
- Ace (angiotensin I converting enzyme): ISO PMID:1336356; ISO from CTD PMID:23733546 | treatment, ISO PMID:16902320
- Cst3 (cystatin C): ISO PMID:19596469
- Agt (angiotensinogen): ISO from CTD PMID:12414515; ISO from GAD PMID:15118671
- B2m (beta-2 microglobulin): ISO PMID:18469311
- Csf1 (colony stimulating factor 1 (macrophage)): treatment, ISO PMID:8573750
- Ctsb (cathepsin B): ISO PMID:19023196
- F7 (coagulation factor VII): ISO PMID:8458188 | severity, ISO PMID:9187410
- Drd1 (dopamine receptor D1): ISO PMID:17353515
- Myh9 (myosin, heavy polypeptide 9, non-muscle): ISO PMID:19153477
- Casr (calcium-sensing receptor): ISO PMID:19188910
- Ren1 (renin 1 structural): ISO from CTD PMID:12414515
- Ciita (class II transactivator): ISO PMID:17183695
- Cp (ceruloplasmin): ISO from CTD PMID:21752484
- Ppargc1a (peroxisome proliferative activated receptor, gamma, coactivator 1 alpha): ISO PMID:22684233
- Ager (advanced glycosylation end product-specific receptor): IMP PMID:20627935; ISO PMID:21607631 | treatment, ISO PMID:21796806
- Cd38 (CD38 antigen): ISO from CTD PMID:21992601
- Lipc (lipase C, hepatic type): ISO PMID:8666151
- Lepr (leptin receptor): ISO from CTD PMID:17065336
- Serpine1 (serine (or cysteine) peptidase inhibitor, clade E, member 1): ISO PMID:9201602
- Mmp9 (matrix metallopeptidase 9): onset, ISO PMID:9774113
- Shc1 (src homology 2 domain-containing transforming protein C1): ameliorates, ISO PMID:27270176
- Tslp (thymic stromal lymphopoietin): ISO from CTD PMID:17686814
- Nck2 (non-catalytic region of tyrosine kinase adaptor protein 2): ISO from CTD PMID:19443634
- Tnf (tumor necrosis factor): ISO from CTD PMID:17167242
- Tmem63c (transmembrane protein 63c): ISO PMID:30900988
- Alb (albumin): ISO PMID:15102963; ISO PMID:19414946
- Il6 (interleukin 6): ISO from CTD PMID:17167242
- Rag1 (recombination activating 1): ISO PMID:23364523 | ameliorates, ISO PMID:23364523
- Ctsl (cathepsin L): ISO PMID:19023196
- Adm (adrenomedullin): ISO PMID:19424162
- Retn (resistin): ISO PMID:20203628
- Havcr1 (hepatitis A virus cellular receptor 1): ISO PMID:21630304
- Igf1 (insulin-like growth factor 1): susceptibility, ISO PMID:16645019
- Pycard (PYD and CARD domain containing): ISO from CTD PMID:22647887
- Ccl4 (C-C motif chemokine ligand 4): ISO PMID:21113841
- Mir145a (microRNA 145a): ISO from CTD PMID:24223694
- Il1b (interleukin 1 beta): IDA PMID:23103566
- Spp1 (secreted phosphoprotein 1): ISO PMID:18443355
- Pdpn (podoplanin): ISO PMID:18199599
- Nphs2 (nephrosis 2, podocin): ISO from CTD PMID:15684566
- Nek8 (NIMA (never in mitosis gene a)-related expressed kinase 8): ISO from ClinVar PMID:25741868
- Casp1 (caspase 1): ISO from CTD PMID:22647887
- Mir155 (microRNA 155): ISO from CTD PMID:24223694
- Mir322 (microRNA 322): ISO from CTD PMID:24223694
- Sh2b3 (SH2B adaptor protein 3): ISO PMID:25776069
- Serpinf1 (serine (or cysteine) peptidase inhibitor, clade F, member 1): treatment, ISO PMID:16731830

Shown not to apply (1):
- F7 : no association, ISO PMID:8250495

Identifier: DOID:9001542
Synonyms: Albuminurias
Parent terms: is a proteinuria
